GO term: oligodendrocyte differentiation
Species: Bos taurus
Database: Gene Ontology annotations
Description: The process in which a relatively unspecialized cell acquires the specialized features of an oligodendrocyte. An oligodendrocyte is a type of glial cell involved in myelinating the axons of neurons in the central nervous system.
Identifier: GO:0048709
Parent terms: is a glial cell differentiation; part of central nervous system development
Child terms with annotated genes: oligodendrocyte development (19); oligodendrocyte cell fate commitment (1)
Aspect: biological process
Evidence codes: IBA biological aspect of ancestor; IEA electronic annotation; ISS sequence or structural similarity

Genes annotated directly (4):
- PTPRZ1 (protein tyrosine phosphatase receptor type Z1): involved in, IBA
- SHH (sonic hedgehog signaling molecule): involved in, IBA
- SOX9 (SRY-box transcription factor 9): involved in, IBA
- TPPP (tubulin polymerization promoting protein): involved in, ISS

Genes annotated directly: involved in, IEA (6):
- CADM4 (cell adhesion molecule 4)
- SLC8A3 (solute carrier family 8 member A3)
- OLIG2 (oligodendrocyte transcription factor 2)
- NTRK2 (neurotrophic receptor tyrosine kinase 2)
- MIOS (meiosis regulator for oocyte development)
- CDK5 (cyclin dependent kinase 5)

Further genes annotated to more specific terms (16):
B4GALT6 CNTN1 CNTNAP1 EIF2B1 EIF2B2 EIF2B3 EIF2B4 EIF2B5 FA2H MAG MYRF OLIG1 PLP1 SOX10 TENM4 TGFB1
